Phenotype: decreased number of Fbh1 foci during vegetative growth
Species: Schizosaccharomyces pombe
Database: PomBase single-locus phenotype annotations
Description: A cell phenotype observed in the vegetative growth phase of the life cycle in which the number of sites at which the protein Fbh1 (also called Rad22) accumulates is lower than normal.
Identifier: FYPO:0006421
Synonyms: reduced number of Fbh1 foci during vegetative growth
Parent terms: is a abnormal cellular physical quality phenotype during vegetative growth

Genes whose perturbation gives this phenotype (1):
- dbl2 (DNA recombination protein Dbl2): dbl2delta (deletion, microscopy) PMID:27304859
